Organism: Homo sapiens
Source: ChEA3 tissue library, pancreas
Content: genes co-expressed with the factor in samples of this tissue

Co-expressed genes (300):
HOXA2 KCNJ4 AC234582.2 HOXA5 CLIC5 KRT8 HOXA4 HOXA1 KRT19P1 UPK2 NR2F6 LYPD2 KRT18 CRNN IGFBP2 SLC1A3 IGFBP6 WFDC2 PRR15 MEX3D WNT10A PORCN IER5L FLG CFAP77
NR2F2 ANKRD66 FAHD2P1 SLC17A8 KRT8P11 CYP26B1 EPB41L1 CTXN1 BCAM CD177 LRAT KRT89P LBX2 FZD2 KRT18P44 GALR2 AJUBA ZNF703 MSX2 KRT8P45 PRELID3BP6 C1QL2 FOXJ1 ARHGAP42P2 CRISPLD1
TRAV30 FRZB PRR5-ARHGAP8 OR2I1 KRT8P1 PEDS1-UBE2V1 MAP3K19 SOX21 RTN4R CBLIF TRAV33 KRT8P37 UBD KRT8P17 KLK6 NHSL3 CACNG6 RPE65 KRT8P24 RP5-961K14.1 CPZ KRT8P6 HOXB1 TESMIN RHOF
OVOL1 KRT18P45 PRAG1 DDX27 AKAP14 KRT8P21 SLC2A10 EFEMP1 CCDC120 PTPRR CTD-2313D3.1 IL23A SLC35A2 MLLT1 HES1 KLK9 GFRA1 CIMIP2B CLIC6 PRRG1 IGF2 KRT8P14 KRT8P9 KRT8P50 BMP3
KAZALD1 GATA4 LARP4B NOL4L ARHGAP39 ZNF488 DRC1 ZBTB12 FTSJ1 HOXA7 ALDH1A3 RBMS2 KRT8P36 ORAI1 IRS1 RIPK4 KRT8P33 KRT8P20 KRT18P9 CST5 HOXC5 KRT8P7 KRT8P23 WDR38 KLK10
CHERP KRT8P8 MOXD1 PRMT2IP KRT18P43 RALY CCDC85C KRT18P66 NFE2L3 SLC16A13 RAB34 B3GNT7 KRT8P3 SIX4 SOX9 DIRAS3 IGDCC3 CLDN4 SOX2 GRPR CRABP2 KRT19P3 FBXW9 HOXA10 CADM4
IGDCC4 HOXC4 KRT18P37 NHS SYNPR HABP2 VSIR LIFR RP11-757F18.3 GSTA3 DHRS3 UNC5A PDE11A CITED4 GPC4 ZMYM3 PRKCSH GPR39 ACSF2 NECTIN2 MEAK7 MGAT3 LTB4R2 KHSRP TAF4
TNFRSF10B KRT18P42 SKAP2 CCDC33 KDM1A KRT18P68 CNGA4 IER2 KRT19 SAT1 TRIM16 ECE1 SERPINF1 OSBPL3 CFAP126 SHH FXYD7 KRT18P48 PRM1 SPRR3 AC009336.19 IQGAP3 PHLPP1 AMOTL2 GREB1L
HOXB2 KRT18P51 MED25 TMIE FTH1P19 ISX MKRN4P SERTAD2 SQLE KRT18P33 DMRT3 LRRC71 EPHB4 TLCD4 HNRNPA0 PHLDA1 E2F1 BDNF WIZ SLC15A2 KRT18P1 PBX2 BIK CCNJL FBXW10B
TCN2 KRT8P40 HSPG2 HOXD4 TMEM169 DNAAF5 AGRN CFAP100 FIGNL2 PTBP1 HOXA6 ZFP36L1 KRT18P8 GRIN3B KRT18P16 KLK8 TTYH3 KRT8P31 ADGRB2 PLEKHA7 RAMP1 TMEM265 SLC16A5 PROSER2 NMU
E2F8 TCF3 DTX4 CNGA1 ABHD16B CREG2 LLGL1 CDA CH17-478G19.2 ZNF219 DUSP6 GALM KIF20A RCC2 YDJC KRT8P4 CDH24 CNN2 UBQLN4 RBPMS CAPG RBM46 SPATA25 C1orf226 LINC00265-2P
EZR KRT18P64 SNX5 ARHGEF19 GGT8P NEFL FAM187A POLD1 TMEM132A LIMK1 KRT18P14 FNDC11 RP11-184C23.1 SLX1B YY1 DBX1 KRT8P19 LASP1 MUC20 FBRSL1 RARG MXRA5 FOXA1 SAMD1 KRT18P25

Transcription factor: HOXA3 (homeobox A3)
